Organism: Danio rerio
Source: FishEnrichr library GO Biological Process GeneRIF
Set type: genes linked to the term through PubMed papers that mention both

Genes (12):
- nr4a2b (nuclear receptor subfamily 4, group A, member 2b)
- abcb10 (ATP binding cassette subfamily B member 10)
- usp40 (ubiquitin specific peptidase 40)
- trim63a (tripartite motif containing 63a)
- foxo1a (forkhead box O1 a)
- ldb2a (LIM domain binding 2a)
- dll4 (delta like canonical Notch ligand 4)
- itga8 (integrin subunit alpha 8)
- pcdh15a (protocadherin-related 15a)
- fndc5b (fibronectin type III domain containing 5b)
- nr4a3 (nuclear receptor subfamily 4, group A, member 3)
- ppp3ca (protein phosphatase 3, catalytic subunit, alpha isozyme)

Set: piRNA metabolic process (GO:0034587)
